Organism: Macaca mulatta
Source: Gene Ontology annotations
Aspect: biological process
Evidence codes: IBA biological aspect of ancestor; IEA electronic annotation

Genes annotated directly (4):
- EZR (ezrin): involved in, IEA
- DLG1 (discs large MAGUK scaffold protein 1): involved in, IEA
- MISP (mitotic spindle positioning): involved in, IEA
- CEP83 (centrosomal protein 83): involved in, IBA

GO term: establishment of centrosome localization
The directed movement of the centrosome to a specific location.
Identifier: GO:0051660
Synonyms: centrosome positioning; establishment of centrosome localisation
Parent terms: is a centrosome localization; is a establishment of localization in cell; is a establishment of organelle localization
